Pepper mild mottle virus (strain Japan): curated Gene Ontology annotations
Source: UniProt-GOA
Evidence codes: IPI physical interaction

protein binding (molecular function, GO:0005515)
- P89657 (Replicase large subunit): enables, IPI with UniProtKB:A7M6E8 PMID:19423673; enables, IPI with UniProtKB:A7M6E7 PMID:19423673
